Disease: Behcet's disease
Species: Rattus norvegicus
Database: Alliance of Genome Resources disease annotations
Description: An autoimmune disease that is characterized by mucocutaneous manifestations, including recurrent oral and genital ulcerations, ocular manifestations, especially chronic relapsing uveitis, and systemic vasculitis involving arteries and veins of all sizes.
Identifier: DOID:13241
Synonyms: Adamantiades-Behcet disease; Adamantiades-Behcet Diseases; BD; Behcet's Syndrome; Behcet disease; Behcet Syndrome
Parent terms: is a autoimmune disease of cardiovascular system; is a anterior uveitis; is a mouth disease; is a primary immunodeficiency disease; is a vasculitis; is a Hereditary Autoinflammatory Diseases; is a vascular skin disease
Evidence codes: IEA electronic annotation

Associated genes (81):
- Slc11a1 (solute carrier family 11 member 1): implicated via orthology, IEA based on SLC11A1 (Hsa)
- Cfb (complement factor B): marker via orthology, IEA based on CFB (Hsa)
- Fut2 (fucosyltransferase 2): implicated via orthology, IEA based on FUT2 (Hsa)
- Tlr3 (toll-like receptor 3): marker via orthology, IEA based on TLR3 (Hsa)
- RT1-M10-ps4 (RT1 class I, locus M10, pseudogene 4): implicated via orthology, IEA based on HLA-B (Hsa)
- Icam1 (intercellular adhesion molecule 1): implicated via orthology, IEA based on ICAM1 (Hsa)
- Ctla4 (cytotoxic T-lymphocyte-associated protein 4): implicated via orthology, IEA based on CTLA4 (Hsa)
- Stat3 (signal transducer and activator of transcription 3): implicated via orthology, IEA based on STAT3 (Hsa)
- Fcgr3a (Fc gamma receptor 3A): implicated via orthology, IEA based on FCGR3A (Hsa)
- Mmp2 (matrix metallopeptidase 2): marker via orthology, IEA based on MMP2 (Hsa)
- Crp (C-reactive protein): marker via orthology, IEA based on CRP (Hsa)
- Il4 (interleukin 4): implicated via orthology, IEA based on IL4 (Hsa)
- Abcb1a (ATP binding cassette subfamily B member 1A): implicated via orthology, IEA based on ABCB1 (Hsa)
- Ifng (interferon gamma): marker via orthology, IEA based on IFNG (Hsa)
- RT1-CE1 (RT1 class I, locus1): implicated via orthology, IEA based on HLA-B (Hsa)
- Cpb2 (carboxypeptidase B2): marker via orthology, IEA based on CPB2 (Hsa)
- RT1-M2 (RT1 class Ib, locus M2): implicated via orthology, IEA based on HLA-B (Hsa)
- Il18 (interleukin 18): implicated via orthology, IEA based on IL18 (Hsa)
- RT1-CE11 (RT1 class I, locus CE11): implicated via orthology, IEA based on HLA-B (Hsa)
- Il1b (interleukin 1 beta): marker via orthology, IEA based on IL1B (Hsa)
- Hmox1 (heme oxygenase 1): marker via orthology, IEA based on HMOX1 (Hsa)
- RT1-CE2 (RT1 class I, locus CE2): implicated via orthology, IEA based on HLA-B (Hsa)
- Abcb1b (ATP-binding cassette, sub-family B member 1B): implicated via orthology, IEA based on ABCB1 (Hsa)
- Tgfb1 (transforming growth factor, beta 1): implicated via orthology, IEA based on TGFB1 (Hsa)
- RT1-Bb (RT1 class II, locus Bb): implicated via orthology, IEA based on HLA-DQB1 (Hsa)
- Cyp1a1 (cytochrome P450, family 1, subfamily a, polypeptide 1): implicated via orthology, IEA based on CYP1A1 (Hsa)
- Mmp9 (matrix metallopeptidase 9): marker via orthology, IEA based on MMP9 (Hsa)
- Il2 (interleukin 2): implicated via orthology, IEA based on IL2 (Hsa)
- Nos3 (nitric oxide synthase 3): implicated via orthology, IEA based on NOS3 (Hsa)
- Nod2 (nucleotide-binding oligomerization domain containing 2): implicated via orthology, IEA based on NOD2 (Hsa)
- Sod1 (superoxide dismutase 1): marker via orthology, IEA based on SOD1 (Hsa)
- Itgam (integrin subunit alpha M): marker via orthology, IEA based on ITGAM (Hsa)
- Ccl2 (C-C motif chemokine ligand 2): marker via orthology, IEA based on CCL2 (Hsa) | implicated via orthology, IEA based on CCL2 (Hsa)
- RT1-B (RT1 class II, locus B): implicated via orthology, IEA based on HLA-DQB1 (Hsa)
- Tlr2 (toll-like receptor 2): marker via orthology, IEA based on TLR2 (Hsa) | implicated via orthology, IEA based on TLR2 (Hsa)
- Il10 (interleukin 10): marker via orthology, IEA based on IL10 (Hsa) | implicated via orthology, IEA based on IL10 (Hsa)
- Ikbkg (inhibitor of nuclear factor kappa B kinase regulatory subunit gamma): implicated via orthology, IEA based on IKBKG (Hsa)
- Serpine1 (serpin family E member 1): marker via orthology, IEA based on SERPINE1 (Hsa)
- Mbl2 (mannose binding lectin 2): implicated via orthology, IEA based on MBL2 (Hsa) | marker via orthology, IEA based on MBL2 (Hsa)
- Nat2 (N-acetyltransferase 2): implicated via orthology, IEA based on NAT2 (Hsa)
- Dhcr7 (7-dehydrocholesterol reductase): implicated via orthology, IEA based on DHCR7 (Hsa)
- Itga2 (integrin subunit alpha 2): implicated via orthology, IEA based on ITGA2 (Hsa)
- F5 (coagulation factor V): implicated via orthology, IEA based on F5 (Hsa)
- Adipoq (adiponectin, C1Q and collagen domain containing): marker via orthology, IEA based on ADIPOQ (Hsa)
- Fas (Fas cell surface death receptor): marker via orthology, IEA based on FAS (Hsa)
- Ccl12 (C-C motif chemokine ligand 12): implicated via orthology, IEA based on CCL2 (Hsa) | marker via orthology, IEA based on CCL2 (Hsa)
- Irf8 (interferon regulatory factor 8): implicated via orthology, IEA based on IRF8 (Hsa)
- Vwf (von Willebrand factor): implicated via orthology, IEA based on VWF (Hsa)
- RT1-S3 (RT1 class Ib, locus S3): implicated via orthology, IEA based on HLA-B (Hsa)
- Stat4 (signal transducer and activator of transcription 4): implicated via orthology, IEA based on STAT4 (Hsa)
- Mir155 (microRNA 155): marker via orthology, IEA based on MIR155 (Hsa)
- Vdr (vitamin D receptor): implicated via orthology, IEA based on VDR (Hsa)
- RT1-A1 (RT1 class Ia, locus A1): implicated via orthology, IEA based on HLA-B (Hsa)
- RT1-CE16 (RT1 class I, locus CE16): implicated via orthology, IEA based on HLA-B (Hsa)
- RT1-CE14 (RT1 class I, locus CE14): implicated via orthology, IEA based on HLA-B (Hsa)
- Proz (protein Z, vitamin K-dependent plasma glycoprotein): implicated via orthology, IEA based on PROZ (Hsa)
- RT1-Db2 (RT1 class II, locus Db2): implicated via orthology, IEA based on HLA-DRB1 (Hsa)
- Vim (vimentin): implicated via orthology, IEA based on VIM (Hsa)
- RT1-Db1 (RT1 class II, locus Db1): implicated via orthology, IEA based on HLA-DRB1 (Hsa)
- RT1-DMa (RT1 class II, locus DMa): implicated via orthology, IEA based on HLA-DMA (Hsa)
- Il23r (interleukin 23 receptor): implicated via orthology, IEA based on IL23R (Hsa)
- Ccr5 (C-C motif chemokine receptor 5): marker via orthology, IEA based on CCR5 (Hsa)
- Il1rn (interleukin 1 receptor antagonist): marker via orthology, IEA based on IL1RN (Hsa)
- RT1-A2 (RT1 class Ia, locus A2): implicated via orthology, IEA based on HLA-B (Hsa)
- Ace (angiotensin I converting enzyme): implicated via orthology, IEA based on ACE (Hsa)
- Il6 (interleukin 6): marker via orthology, IEA based on IL6 (Hsa)
- Il21r (interleukin 21 receptor): implicated via orthology, IEA based on IL21R (Hsa)
- RT1-DMb (RT1 class II, locus DMb): implicated via orthology, IEA based on HLA-DMB (Hsa)
- Tlr4 (toll-like receptor 4): implicated via orthology, IEA based on TLR4 (Hsa) | marker via orthology, IEA based on TLR4 (Hsa)
- Tnf (tumor necrosis factor): implicated via orthology, IEA based on TNF (Hsa)
- Ptpn22 (protein tyrosine phosphatase, non-receptor type 22): implicated via orthology, IEA based on PTPN22 (Hsa)
- Edn1 (endothelin 1): marker via orthology, IEA based on EDN1 (Hsa)
- Cd40lg (CD40 ligand): marker via orthology, IEA based on CD40LG (Hsa)
- H2-m10.6l (histocompatibility 2, M region locus 10.6 like): implicated via orthology, IEA based on HLA-B (Hsa)
- Il17a (interleukin 17A): marker via orthology, IEA based on IL17A (Hsa)
- Nat3 (N-acetyltransferase 3): implicated via orthology, IEA based on NAT2 (Hsa)
- Nat1 (N-acetyltransferase 1): implicated via orthology, IEA based on NAT2 (Hsa)
- Cat (catalase): marker via orthology, IEA based on CAT (Hsa)
- Pon1 (paraoxonase 1): marker via orthology, IEA based on PON1 (Hsa)
- Vegfa (vascular endothelial growth factor A): marker via orthology, IEA based on VEGFA (Hsa)
- Tnfrsf1a (TNF receptor superfamily member 1A): marker via orthology, IEA based on TNFRSF1A (Hsa)
